Organism: Homo sapiens
Source: ChEA3 tissue library, breast
Content: genes co-expressed with the factor in samples of this tissue

Co-expressed genes (300):
LYPLA1P1 RP11-686D22.2 RP11-539D10.1 RP11-654E17.2 OR2W1 AC013267.1 NEO1 TRBV5-6 PHB1P13 RPS3AP29 HMGB3P18 OR1A2 N4BP2 PGGT1BP1 AL022237.3 RP11-446E9.1 SIRPB3P IL21 PIAS1 RP11-477E3.2 CIMIP6 IL2 RP11-107K17.2 PCF11 TRBV12-5
TRAV8-1 MARK2P6 TEX12 SNRPGP15 TRBV21-1 AC140725.8 AP000295.9 RP11-757O6.4 RP11-737O24.3 DASS-23B5.1 IFNG AC069063.2 LRRFIP1 RP11-681L4.1 TRAPPC13 SPTLC1P5 RP11-325P15.2 CTD-2547E10.6 PPATP1 AC016772.4 RP11-627K11.3 GPR174 TPI1P2 TTC4P1 WWP1P1
KIF4CP PSMA6P2 UQCRBP2 MCM8 MAPK6P3 CD69 USP8P1 ZNF804B RCOR1 TRAV18 RP11-119H12.4 RP11-235G24.2 BTF3L4P3 RP11-368P15.2 DPM2 CREM CTD-2235C13.1 AF165138.7 RP11-643G16.4 NCAPGP1 RPL23AP16 RP3-461F17.2 RP11-366M4.11 RP5-836E8.1 MTND4P27
BCLAF1P2 DDX39B CD200R1 CXCL13 HOOK1 TRAV5 CENPCP1 SEPTIN7P6 TATDN1P1 KCNMB3 NARF TRAV2 MTCO1P22 ICOS FDPSP4 POU3F1 TANK TMED10P1 RP11-2C24.5 RPS6P8 RP11-119H12.1 GPBP1 RP11-134L4.2 RNF17 FTH1P22
HNRNPA2B1 IL26 BTG1 SWT1 ISCA1P1 TIGD7 GLCCI1 HAUS6P1 HMGB1P17 SEPTIN7 HSPE1-MOB4 CIR1P1 BNIP3P11 HNRNPLL RP11-301A5.2 SAMSN1 TRAV23DV6 TRAV13-2 P2RY10 AC007256.5 TRAV14DV4 RP11-995C19.2 DPY19L1P2 BAZ1A GPR25
UBE2Q2P10 KLRB1 ID2 RPL31P52 CSNK1G3 AMZ2 RP11-489M13.1 USP51 CCDC18 PMAIP1 PTP4A1P3 NIPA2 CCDC196 RYBP EXOSC3P1 RP11-402J7.2 ZC3HAV1 R3HDM1 RP11-10L12.2 SH2D1A NR3C1 PNRC1 IGFL2 RP11-271C24.3 RP11-496H15.2
TRBV27 ZNF441 TIGIT GYG1P3 ZBTB8OSP2 USPL1 STK17B OR5P2 RP11-798G7.4 RHOQP3 RLF DNAJC27 PPP2R5E TOPORS RP11-95M15.2 TRBV26 RPL31P47 JMY BTLA DNAAF2 FAM185BP KATNA1 BCL11B PPP1R2C APOBEC3H
TASL ZNF14 RP11-680H20.1 TRAV26-1 NAP1L4P1 RP11-182I10.2 RP4-742C19.12 EID3 PPP4R2 GPR171 TRAV10 SAMD15 BRD2 CUL3 CD40LG RPL21P134 CHIC2 CLDN20 TRAV4 TOPORSLP SOCS1 MTND4P22 RP11-326A19.5 GDF9 RP11-480N24.4
ARID4A CHRNA5 LRIF1 PPIL4 PPP1R2 DHX36 FAAH2 ZNF404 RP11-1174L13.2 HMGB1 TRGV2 RGS1 RPL21P1 AGGF1 BRCA2 MSL2 PMS1 RP11-727F15.14 CACYBP DAQB-331I12.15 MAGEH1 ZC3H12D RPS26P30 RP11-3J10.7 ZNF281
HSP90AA6P C18ORF21 FANCB GSKIP RP11-75L1.2 RPL7L1P3 ASTE1 RP11-681L4.2 KLHL28 FBXO33 ZNF644 ZNF597 ELL3 AC022182.2 FAM13B KLRC3 DNAJA1 CD83 MED4 AC013264.1 TDH EVI2A SMG1P2 CASP5 ZMYM5
SIRT1 CCR8 POC5 RUMY4 SRSF7 TRBV6-5 BMS1P15 FNDC11 MFHAS1 KANSL2 SLF1 FAM217A NKRF RAMAC CALM1 GABPB1 FANCM ZBTB1 SRSF3 NPM1P37 ZNF564 RP11-288K12.1 AC015849.14 BLM CTCF
KBTBD2 RPL5P26 PRMT9 CDADC1 IDNK TAF1A RAB39B ZNF184 YME1L1 GON7 DBF4 FOXP3 EED TRAV20 HSPH1 PHACTR2 UPF3B OFD1P17 C3orf38 MYLIP FHIP2A GMCL1 STAT4 ITGA4 VCPKMT

Transcription factor: YY1 (YY1 transcription factor)
